# euthyroid sick syndrome

Organism: Homo sapiens
Source: Rat Genome Database disease ontology annotations
Evidence codes: ISO sequence orthology

Conditions of abnormal THYROID HORMONES release in patients with apparently normal THYROID GLAND during severe systemic illness, physical TRAUMA, and psychiatric disturbances. It can be caused by the loss of endogenous hypothalamic input or by exogenous drug effects. The most common abnormality results in low T3 THYROID HORMONE with progressive decrease in THYROXINE; (T4) and TSH. Elevated T4 with normal T3 may be seen in diseases in which THYROXINE-BINDING GLOBULIN synthesis and release are increased.

Genes annotated directly (1):
- ATP2A2 (ATPase sarcoplasmic/endoplasmic reticulum Ca2+ transporting 2): treatment, ISO PMID:27737323

Identifier: DOID:2856
Synonyms: euthyroid sick syndromes; High T4 Syndrome; High T4 Syndromes; Low T3 and Low T4 Syndrome; Low T3 High T4 Syndrome; Low T3 Low T4 Syndrome
Parent terms: is a syndrome; is a thyroid gland disease
